Organism: Homo sapiens
Source: MSigDB 2026.2.Hs, Human Phenotype Ontology

Members (6):
IKBKG, HYOU1, IRAK4, CASP8, TNFRSF13C, CORO1A

Set: HP_COMPLETE_OR_NEAR_COMPLETE_ABSENCE_OF_SPECIFIC_ANTIBODY_RESPONSE_TO_UNCONJUGATED_PNEUMOCOCCUS_POLYSACCHARIDE
Complete or near-complete absence of specific antibody response to unconjugated pneumococcus polysaccharide. The inability to synthesize postvaccination antibodies against a pneumococcus antigen, as measured by antibody titer determination following vaccination. []
Exact source: HP:0410300
